GO term: neurexin family protein binding
Species: Rattus norvegicus
Database: Gene Ontology annotations
Description: Binding to a neurexin, a synaptic cell surface protein related to latrotoxin receptor, laminin and agrin. Neurexins act as cell recognition molecules at nerve terminals.
Identifier: GO:0042043
Parent terms: is a signaling receptor binding
Aspect: molecular function
Evidence codes: IBA biological aspect of ancestor; IEA electronic annotation; IPI physical interaction; ISO sequence orthology; ISS sequence or structural similarity; NAS non-traceable author statement

Genes annotated directly (15):
- Ca10 (carbonic anhydrase 10): enables, IEA; ISO
- Ca11 (carbonic anhydrase 11): enables, IEA; ISO
- Cask (calcium/calmodulin dependent serine protein kinase): enables, IPI with Nrxn2, Nrxn3, Nrxn1 PMID:8786425; IEA; ISO
- Clstn3 (calsyntenin 3): enables, ISS; ISO
- Cpe (carboxypeptidase E): enables, ISO
- Lrrtm2 (leucine rich repeat transmembrane neuronal 2): enables, IPI with UniProtKB:E9Q7X7 PMID:21424692; IPI with UniProtKB:Q9CS84 PMID:21424692
- Nlgn1 (neuroligin 1): enables, IPI with UniProtKB:Q63373 (part of cellular response to calcium ion) PMID:14522992; IPI with UniProtKB:Q63373 PMID:15797875; IPI with Nrxn1 PMID:18093522; IPI with UniProtKB:Q63373 PMID:19730411; 3 more
- Nlgn2 (neuroligin 2): enables, IEA; ISS; ISO
- Nlgn3 (neuroligin 3): enables, IPI with UniProtKB:Q63373 PMID:15152050; IEA; IBA
- Sdcbp (syndecan binding protein): enables, IPI with RGD:734185 PMID:11152476; NAS PMID:11152476
- Sytl1 (synaptotagmin-like 1): enables, IBA; ISO
- Sytl2 (synaptotagmin-like 2): enables, IBA; ISO
- Sytl3 (synaptotagmin-like 3): enables, IBA; IEA; ISO
- Sytl4 (synaptotagmin-like 4): enables, ISS; IBA; ISO
- Sytl5 (synaptotagmin-like 5): enables, IBA
